Organism: Caenorhabditis elegans
Source: Alliance of Genome Resources curated wild-type expression

Genes expressed here (3):
- egl-18 (Putative transcription factor egl-18): (Nematoda Life Stage, in situ reporter) PMID:11532911
- elt-6 (Transcription factor elt-6): (Nematoda Life Stage, in situ reporter) PMID:11532911
- ten-1 (EGF-like domain-containing protein;Teneurin-1;Tox-GHH domain-containing protein): (Nematoda Life Stage, in situ reporter) PMID:15936327

Structure: ABplaapapppp
embryonic cell
Identifier: WBbt:0006159
Parent terms: is a apoptotic cell; is a embryonic cell
